GO term: genomic imprinting
Species: Bos taurus
Database: Gene Ontology annotations
Description: The establishment of epigenetic modifications (imprints) during gametogenesis, and propagation of these imprints during the organism's life. Genomic imprinting leads to an asymmetry between the maternal and paternal alleles and differential expression of the corresponding alleles. This can happen through heterochromatin formation or differential chromatin loop formation.
Identifier: GO:0071514
Synonyms: DNA imprinting; establishment of genomic imprinting; genetic imprinting
Parent terms: is a epigenetic programming of gene expression; part of germ cell development
Aspect: biological process
Evidence codes: IEA electronic annotation; ISS sequence or structural similarity

Genes annotated directly (3):
- CTCFL (CCCTC-binding factor like): involved in, IEA
- DNMT3L (DNA methyltransferase 3 like): involved in, IEA
- PRMT7 (protein arginine methyltransferase 7): involved in, ISS; IEA
